Organism: Dictyostelium discoideum
Source: Gene Ontology annotations
Aspect: molecular function
Evidence codes: IEA electronic annotation; ISS sequence or structural similarity

Genes annotated directly (1):
- wdr91 (WD40 repeat-containing protein): enables, IEA; ISS

GO term: phosphatidylinositol 3-kinase inhibitor activity
Binds to and decreases the activity of a phosphatidylinositol 3-kinase (PI3K).
Identifier: GO:0141039
Parent terms: is a phosphatidylinositol 3-kinase regulator activity
